# myofibril assembly (GO:0030239)

Organism: Drosophila melanogaster
Source: FlyEnrichr library GO Biological Process GeneRIF
Set type: genes linked to the term through PubMed papers that mention both

Genes (9):
- 192347
- Actn (alpha actinin)
- DAAM (Dishevelled Associated Activator of Morphogenesis)
- Fhos (Formin homology 2 domain containing)
- Mhc (Myosin heavy chain)
- Smn (survival motor neuron)
- wupA (wings up A)
- Zasp52 (Z band alternatively spliced PDZ-motif protein 52)
- Zasp66 (Z band alternatively spliced PDZ-motif protein 66)
